Set: blepharitis
Species: Homo sapiens
Database: Harmonizome dataset DISEASES Text-mining Gene-Disease Association Evidence Scores
Description: An eyelid disease that is characterized by often chronic inflammation of the eyelid, generally the part where eyelashes grow. (Human Disease Ontology, DOID_9423)
Set type: disease
Association: gene-disease associations from automated text-mining of biomedical literature
Measurement: association by text-mining

Genes (100):
LACRT, ALS2CL, ZMIZ2, LIPA, LTF, SHE, LYZ, WIPI1, ARHGEF19, NIPBL, RP2, DCXR, CD4, BTD, CXXC5, BLTP1, PLXNA1, CMA1, PKD2L1, REV3L, SMC1A, DOCK8, PLA2G2A, CD79A, ACKR1,
PLCH2, GJB6, IL33R, CCL15, PSIP1, ADAR, KLF5, RNASE3, FBLIM1, MAP3K20, CST4, CCL4L2, CCL4L1, STAT6, CCL13, FPR1, EDA, CHD7, ST14, AIRE, IFNAR2, KCNAB2, UROS, TSPO, ICAM1,
TLR8, SRCIN1, NUP98, CILK1, PLA2G10, TIMP2, SRSF1, DSG3, PNMA2, TGM1, PLA2G1B, MUC4, CP, RBP4, PIP, MUC1, POLG, IL1B, FYN, TACR1, STAT4, CTSG, HPSE, KLF4, NFAT5,
SDC1, ITGAM, CALR, IL6R, CCL4, HLA-B, NELFCD, CD55, CXCL8, CXCL9, TF, CSF2, C5AR1, EGFR, COL7A1, IL4, CYP2B6, COL17A1, PTPRC, MMP8, GAPDH, CYP2E1, IL2RA, LCK, NR3C1
